Organism: Caenorhabditis elegans
Source: WormEnrichr library RNAi Phenotypes WormBase 2018
Set type: genes associated with a phenotype

Genes (80):
arx-7, C34F11.5, cccp-1, crh-2, daf-12, DH11.5, egl-5, exc-6, F57C12.6, F58A6.9, gei-13, glb-32, him-1, hlh-19, hlh-2, hlh-8, hsp-12.3, lim-9, lin-29, lnkn-1, maea-1, mix-1, msp-10, msp-113, msp-152,
msp-19, msp-3, msp-31, msp-32, msp-33, msp-36, msp-40, msp-45, msp-49, msp-50, msp-51, msp-53, msp-55, msp-57, msp-59, msp-65, msp-76, nhr-67, nhr-97, nob-1, pha-1, pop-1, pud-3, pud-4, rhgf-3,
ruvb-1, ruvb-2, scc-2, smc-3, smc-4, sphk-1, srb-13, srsx-18, syd-9, T20F7.1, tba-2, tbb-2, ten-1, toca-1, tpra-1, ttbk-2.1, ttbk-2.2, twk-13, twk-18, unc-94, vab-9, wrb-1, Y48G8AL.15, Y59E9AR.1, Y59E9AR.7,
Y59H11AM.1, Y65B4BL.6, zfh-2, zfp-1, zyg-8

Gene set: linker cell migration variant WBPhenotype:0001511
